# OCIAML3

Organism: Homo sapiens
Source: Harmonizome dataset DepMap CRISPR Gene Dependency
Set type: cell line
Association: gene-cell line associations by sensitivity of cell line to gene knockdown
Measurement: relative cell proliferation

Acute Myeloid Leukemia cell line (Cancer Dependency Map)

Genes (842):
UNCX, MPC1, ETS2, ZFAND2B, PIK3R5, HOXA10, LRRD1, TANK, GPD2, OR4F15, MICU3, PALS2, PTPN7, OR2D2, SLC25A36, MPC2, PIK3CG, PRKAA1, HOXA13, FOXP1, KDM3B, IRF8, ZFP64, OR10AG1, CLDN22,
AKAP8, DEGS1, ALPG, OR8H3, ADK, PSIP1, PLXNB1, OR1N1, ANO4, KNSTRN, PREX1, FOXP4, PDCD10, SLN, ST8SIA4, LRRC27, BMP5, MICU1, KRTAP22-2, DZIP1, OR4F6, MEF2D, RLF, RMND5B, PDHA1,
OR2H1, ATP12A, SIK3, DCLRE1A, STRADA, RPS6KA1, OR5T3, UGT1A8, DNAH7, IGSF9, OR5D18, UGT2B28, SLC1A3, OR4K17, SLC52A2, SPI1, PCDHGB7, NAT16, PDHB, PDS5B, NUTM2F, KRT14, BIN2, GSTA2, GADD45B,
CMC2, OR51M1, OR5T2, SLC8A1, BAZ1A, RNF208, RIMBP2, TERT, CRHBP, OR8B8, BHLHA9, OR5M10, PLXNC1, PKLR, SEPTIN10, FAT1, ATF7IP2, MPG, HDAC8, DEFB135, CEBPA, OR10G8, H2BC17, HOXA11, COQ10B,
PDK3, SLC33A2, TMSB15A, DOCK2, OR2T6, NEURL1B, EEF1E1, OR5V1, AGPAT4, CSMD1, CD52, MAPKAPK2, H4C13, FCRLB, ITPRIP, IRF2, AGPAT3, SIRAL1, ULBP2, OR52A1, SMARCD2, H4C3, GNB2, D2HGDH, RHOG,
PCGF1, PTPN21, FLI1, OR5T1, C14orf180, MS4A1, FZD1, SLC1A5, GOLGA2, PM20D1, FBXO7, ADGRL4, MLLT1, GABPB2, SLC5A3, MEIS1, HELZ, RAB23, H1-5, ZBTB44, WHR1, BMP1, PLCZ1, OR4P4, STK17B,
XPO4, STK32C, CACFD1, OR8S1, ASPH, VAT1L, OR2AG1, FAM47C, MRPL52, ACAP3, AHRR, HOXA7, CABIN1, CTNND2, IFT54, CLMB, WDR20, OR51V1, SPATA31A1, HPRT1, KDM2B, LPCAT1, SH3BP4, JKAMP, TMPPE,
CAPN13, SKOR1, LETMD1, CFAP61, ZBTB43, METTL2A, KCNC1, BICDL1, DCP1B, SOCS6, OR8D4, ALAS1, RBFA, OR4C15, INPP5F, TMEM209, UBXN11, KLK3, PSEN2, PRR14, MCAT, DENND4A, H4C4, OR4K14, AFF1,
OR13C8, OR5M3, DLAT, PELI1, ZNF26, ISG20, REST, ERRFI1, CITED2, FLRT2, GYPE, PPIP5K1, KDM5C, PERP, GFI1, OR5F1, OR8B3, DHRS4L2, BCOR, TNFRSF18, PRSS21, SPOPL, NUP188, TTC13, OR51G2,
SLC35F3, PNPLA7, NR2C2, MDH2, OR5I1, NCLN, NTN1, CYP2F1, DEFB131A, ERCC1, RUNX2, OR5M9, NRAS, OR51B5, CHRNB2, ASF1B, MED16, GYPA, ARHGAP45, WIPI1, OR7E24, TACO1, OR6C65, KRT86, ZC3H4,
OR2L3, MTX1, HMGCL, PHYKPL, CARD16, CCDC60, COX15, ATP6V0A2, MS4A7, KLHL30, DEFB132, IRF2BP2, ANKRD34B, ASCL3, CCNF, RAC2, SELENOK, UNK, NDUFA3, GNG5, NXPH4, HRC, COX16, MRPL42, MAMDC4,
LANCL3, MED13, OR10A7, PSMB9, FAM194C, ORC2, GSTM4, PTX3, PDSS2, TSLP, SEPTIN6, COX14, KRT12, ZBTB6, HOXB4, HMGB2, RASSF5, OR6B2, PCED1A, MMD, DUSP3, DMRT1, NTN5, BRD9, TRAPPC14,
ZNF764, NOS1, TBX18, GTPBP8, TTC17, SLC35E2B, TTC12, MTERF4, SFN, BTBD17, FANCD2, MADD, GPRIN1, RLN2, RPRM, AAMDC, SLC27A5, TPGS1, TSR3, SLC9A4, GPAA1, IFNG, CNTN3, DOT1L, ECSIT,
OR5M11, GALNT8, BRIP1, TM2D1, DCAF15, VSTM5, CASZ1, PGAP2, ZNF384, ZNG1A, GZMK, PRSS16, PCDHGC3, FANCL, CD300E, USP32, BMP2K, APBB1, MSTN, CDH15, PTPRU, CYP11B2, GRM6, STK11, MCM8,
EPHA2, SEMA4A, OR6C74, RANGRF, DDB2, RAF1, GRIN2C, TRIM49D1, MRPS33, OSR2, ADAMTSL4, TTLL12, ADAD2, OR52L1, SIX5, GSDMD, KRTAP9-6, DMAC1, KMT2A, EPHB6, MB21D2, SCRIB, TRIM68, MTIF2, NECTIN4,
DOCK8, ACD, GYPC, UTF1, ANKZF1, MYB, KDM1A, CPOX, CAVIN2, NRTN, LRRC71, TRIM49B, PDPR, TMEM175, SLIRP, VASN, HOXA9, NUP210, OR51B6, ACTR3C, ITIH3, SCO2, ZNF84, ZNF181, HROB,
BRI3BP, KLHDC7A, SLC2A5, OR52E8, CSAD, FANCI, SOX4, MYOZ1, COX18, IQSEC1, TRIM3, BHLHE23, ATP2B1, CSMD3, CRTAP, HOXC9, CCDC47, AMH, PCDHA6, MVB12B, PI16, PGBD2, ABCA2, KIAA0319L, GPR18,
IREB2, LIPT1, ACP7, SUPT7L, CS, PARD6A, FCGR2B, EDNRB, UPP2, H2BC18, TM2D3, RFWD3, LHFPL5, EIF2AK2, UBE2R2, GPR180, RAP1GAP2, CYP4A22, PPP1R14C, ANKRD13B, MBNL1, KRT6C, ANKRD13D, H2BC26, CALCB,
RYR3, KLHL14, FNDC9, ZNF140, PUSL1, DAXX, PRMT6, NDUFA9, FASTKD5, ANO5, GRAMD1B, DGCR6, HSD17B11, IKBKE, PLPP7, TFB1M, SPTLC2, MPHOSPH6, GLYAT, NUFIP2, USP38, NDUFS7, CLEC18A, AHR, ARFGEF1,
ITGB6, FAM234A, NDUFA10, PIAS1, LRRC17, PER2, ODF4, WNT6, SHOC2, MTG1, MRPL22, ANTXRL, FANCF, VSIG8, CEBPD, NDUFS3, MRPL44, GREM1, COL4A2, TOP2B, ANO9, FANCB, MED23, QTGAL, PIEZO1,
SLC4A3, ZAR1L, TAF4B, FOXJ1, KAT2A, MROH6, UBE2G1, DSEL, CCND3, ARID1A, CBFB, CRYBA2, CPEB3, AP2B1, FAABTP, SCO1, LINGO3, TADA2B, WFDC11, ARL2BP, PDSS1, ETFB, MS4A13, MTFMT, GALNT3,
OR5B3, MTF1, FOXL1, NDUFB2, OR5K4, ZEB2, C6orf120, G3BP2, SETD3, FNDC10, CENPO, IFITM2, NUDT16L1, GCSAML, ATN1, MORF4L1, UBL3, PSMF1, LPAR5, KNG1, XPNPEP2, TIMMDC1, SMARCC1, REC114, CBY3,
ZGRF1, MRPL51, PET117, SLC19A3, GATB, CLDN2, PXT1, TRIM62, FDX1, GATC, RHNO1, MINAR1, ACAD9, KDSR, SLC45A3, DDX28, OR1C1, CDK13, CARD9, KIF1B, COA3, CYLD, SCGB2A2, SLC38A5, PPM1D,
CLGN, PLPPR3, ACTBL2, MXRA8, UROS, C1orf116, ANXA8, PHF14, NGRN, APOBEC1, SUCLG1, LMF1, FAM174C, CDKN1C, RAB5IF, CAB39, LYPLA2, NCK2, AEN, SP3, HID1, ZFP36L2, ZDHHC11, PLEC, OR2B3,
IGSF9B, CREBZF, FOXC1, OR5AU1, NUDT11, OGA, OR2W1, ELOVL7, PROM2, PBX2, KPNA2, ATP1B3, CGB7, PANK4, FOXQ1, ZNF763, SPHK2, KCNA7, SNX16, OR6V1, ASB8, OR2T27, PGM3, SLC16A6, LIG1,
ZMYND8, SYNE1, RPL41, KRT6A, PCDHGA3, MAFA, SSUH2, TREML2, APRT, UBE2J2, PDE12, MDM4, TMEM132A, DDAH2, FBXO4, DUSP9, APC2, MESP2, SNTB2, EML2, SLC20A1, GLUL, ARPC1A, SEPTIN8, MMP9,
TPSAB1, GRAMD1C, ITGBL1, ADCY4, GAREM2, FAM151A, LCMT1, ENTPD3, EID1, TRUB2, PDE2A, TPPP2, DVL3, SUPT20H, TNFAIP3, NDUFA1, VWA5B2, TK1, PGF, ITPK1, MRPL40, PTGIR, MICOS13, NOA1, PLXND1,
PPP1CC, NPPC, ABHD17A, GRIN2B, GLRA1, CIP2A, IL23R, INVS, ZC3HAV1, PLEKHG4, CPNE7, CDR2L, DRD3, AHI1, CYP27B1, TPSD1, BACE1, OTUD1, CTC1, COL16A1, RXRA, ADAMTS16, TNIP1, TFAP4, FAAP100,
PHRF1, E2F3, NANOS2, ABCA8, BEND2, TMEM201, OR10G9, NR1H3, NDUFC1, CNGA1, DRAXIN, TIMM17B, ENTREP3, RAB1A, SLC38A2, FRS3, NISCH, HRH1, OSTM1, MARCHF9, ZBTB7B, CABS1, GRIN1, COX10, SLC9A3,
ZFX, AURKAIP1, UGT2B11, BOLA1, MROH1, SMARCD1, OR5A2, GBA1, MRPL54, C6orf132, ZNHIT1, TIGD5, FANCE, PRDM6, FANCM, ADCK5, MINDY4, LHCGR, GPRIN2, GOT2, TUFM, GFUS, SP1, NMUR1, SIRT7,
NME4, GUCY1A1, MRC1, SPAG5, VWA8, ELOVL1, LDLR, WEE2, DCAF4L2, AQP12B, MEN1, LIAT1, NDUFV1, AADAT, CNTNAP5, IL36B, NDUFB11, CXXC1, CEP350, OSBPL5, TLNRD1, TPO, GAL3ST2, FBXW12, ST6GALNAC2,
UGT1A9, MIDN, SRR, KPNA4, SGSH, CENPV, CEP85, MRPS15, OR4K1, PYGO2, HSD3B7, PHKA1, ETV3, FOSB, TMEM38A, RAD23B, TMEM141, MTHFD1, NDUFA13, PI4KB, RNF223, SSTR2, ABHD17B, SKIDA1, EED,
NAPRT, EIF5AL1, FZD10, COX4I1, CCL3L3, GABRP, FLII, PPP4R3B, MYBPC3, MYL1, ZNF454, ESYT2, TXLNA, ACR, TGFBRAP1, RFFL, NMNAT3, PRDM2, NSMCE4A, COX11, VSIG10L, B3GALT1, GRTP1, MRPL47, STN1,
FBXL15, OR4S2, CCDC89, VPS9D1, TRHDE, COX8A, NRARP, B3GAT2, ZNF208, ABCC9, TOX4, OXCT2, ST6GAL2, JAG2, POFUT4, MRPL46, ANKRD44

Link: https://depmap.org/portal/cell_line/ACH-000336
